Methamphetamine dependence
Homo sapiens, DisGeNET, all sources

UMLS: C1533217
Class: Mental or Behavioral Dysfunction

Score below 0.1, mostly text-mined (33):
- BDNF (brain derived neurotrophic factor)
- FAAH (fatty acid amide hydrolase)
- DRD2 (dopamine receptor D2)
- ADORA2A (adenosine A2a receptor)
- AKT1 (AKT serine/threonine kinase 1)
- CASP1 (caspase 1)
- CRHR1 (corticotropin releasing hormone receptor 1)
- CSNK1E (casein kinase 1 epsilon)
- CYP2D6 (cytochrome P450 family 2 subfamily D member 6 (gene/pseudogene))
- DRD1 (dopamine receptor D1)
- GABBR1 (gamma-aminobutyric acid type B receptor subunit 1)
- GAD1 (glutamate decarboxylase 1)
- GAD2 (glutamate decarboxylase 2)
- GRIA3 (glutamate ionotropic receptor AMPA type subunit 3)
- MGAT1 (alpha-1,3-mannosyl-glycoprotein 2-beta-N-acetylglucosaminyltransferase)
- NPY (neuropeptide Y)
- NPY1R (neuropeptide Y receptor Y1)
- OPRM1 (opioid receptor mu 1)
- PDYN (prodynorphin)
- PVALB (parvalbumin)
- SLC6A4 (solute carrier family 6 member 4)
- SLC6A9 (solute carrier family 6 member 9)
- TNF (tumor necrosis factor)
- TSNAX (translin associated factor X)
- XBP1 (X-box binding protein 1)
- CES2 (carboxylesterase 2)
- CARTPT (CART prepropeptide)
- PROK2 (prokineticin 2)
- DTNBP1 (dystrobrevin binding protein 1)
- PROKR2 (prokineticin receptor 2)
- ASPNAT (aspartate N-acetyltransferase)
- TPTEP2-CSNK1E (TPTEP2-CSNK1E readthrough)
- LINC02210-CRHR1 (LINC02210-CRHR1 readthrough)
